Organism: Drosophila melanogaster
Source: Gene Ontology annotations
Aspect: biological process
Evidence codes: IBA biological aspect of ancestor; IDA direct assay; IMP mutant phenotype; ISS sequence or structural similarity

Genes annotated directly (14):
- SAK (Sak kinase): involved in, IMP PMID:21987638
- Vps35 (Vacuolar protein sorting 35): involved in, IMP (has input wls) PMID:18160348
- Cand1 (Cullin-associated and neddylation-dissociated 1): involved in, IMP PMID:20691177
- eff (effete): involved in, IMP PMID:19906849
- Nedd8 (Nedd8 ubiquitin like modifier): involved in, IMP PMID:12231629
- CkIIalpha (casein kinase IIalpha): involved in, IMP (has input ci) PMID:20876583
- Dad1 (Defender against apoptotic cell death 1): involved in, ISS
- Abl (Abl tyrosine kinase): involved in, IMP PMID:17804420
- puf (puffyeye): involved in, IMP PMID:24173801; IBA
- Fbl6 (F-box and leucine-rich repeat protein 6): involved in, IDA PMID:18426905
- Ptp61F (Protein tyrosine phosphatase 61F): involved in, IMP PMID:17804420
- Ost48 (Oligosaccharyltransferase 48kD subunit): involved in, ISS
- Sin3A (Sin3A): involved in, IMP PMID:22890320
- Skp2 (S-phase kinase-associated protein 2): involved in, IMP PMID:23552694

Genes annotated directly: involved in, IBA (16):
DUBAI, faf, not, scny, Usp1, Usp12-46, Usp15-31, Usp16-45, Usp2, Usp20-33, Usp30, Usp32, Usp47, Usp5, Usp7, Usp8

Further genes annotated to more specific terms (48):
14-3-3zeta, alien, aph-1, Bap170, Cdc37, CG5808, CG7945, CG9922, Cnx99A, crb, CSN1a, CSN1b, CSN3, CSN4, CSN5, CSN6, CSN7, CSN8, da, DnaJ-1, fw, Hap40, Hipk, hpo, Hsp83,
krz, lwr, Mhc, Mlf, Mul1, Nasp, ntc, orb2, otu, rdx, ric8a, Rnf146, Sgt1, shf, sicily, stv, Sxl, syd, Tob, trsn, tws, Ulp1, Usp14

GO term: regulation of protein stability
Any process that affects the structure and integrity of a protein, altering the likelihood of its degradation or aggregation.
Identifier: GO:0031647
Parent terms: is a regulation of biological quality
Child terms with annotated genes: protein destabilization (5); protein stabilization (44)
